Organism: Escherichia coli K-12
Source: Gene Ontology annotations
Aspect: biological process
Evidence codes: EXP inferred from experiment; IBA biological aspect of ancestor; IDA direct assay; IEA electronic annotation; IEP expression pattern; IMP mutant phenotype; ISM sequence model; ISS sequence or structural similarity; RCA reviewed computational analysis

Genes annotated directly (59):
- yphH (putative DNA-binding transcriptional regulator, NAGC-like): involved in, IBA
- arsR (DNA-binding transcriptional repressor ArsR): acts upstream of or within, EXP PMID:8576202
- hipB (antitoxin/DNA-binding transcriptional repressor HipB): acts upstream of or within, IDA PMID:8021189
- bolA (DNA-binding transcriptional dual regulator BolA): acts upstream of or within, IEP PMID:12354237; IEP PMID:2684651; ISS PMID:2684651 | involved in, IBA
- ycjW (DNA-binding transcriptional repressor YcjW): acts upstream of or within, ISS PMID:10734204; ISS PMID:15556475
- caiF (DNA-binding transcriptional activator CaiF): acts upstream of or within, IDA PMID:10564497; IEP PMID:8631699; IEP PMID:9573142 | involved in, IEA
- nanR (DNA-binding transcriptional dual regulator NanR): acts upstream of or within, EXP PMID:12897000; IDA PMID:12897000
- rpoC (RNA polymerase subunit beta'): involved in, IEA; IBA
- flhD (DNA-binding transcriptional dual regulator FlhD): acts upstream of or within, IDA PMID:7961507
- dicA (DNA-binding transcriptional dual regulator DicA): acts upstream of or within, IDA PMID:23028867; IEP PMID:23028867; EXP PMID:3041373; ISS PMID:3053647
- crp (DNA-binding transcriptional dual regulator CRP): acts upstream of or within, IDA PMID:10760178; IDA PMID:11742992; IDA PMID:12923087; IMP PMID:12923087; 5 more
- cysB (DNA-binding transcriptional dual regulator CysB): acts upstream of or within, EXP PMID:2182030
- hupA (DNA-binding protein HU-alpha): acts upstream of or within, IEP PMID:10982882; IEP PMID:11254141; IEP PMID:11601842; IDA PMID:227733; 3 more | involved in, IEA
- uidR (DNA-binding transcriptional repressor UidR): acts upstream of or within, IEP PMID:2823062; IEP PMID:3079718; IEP PMID:3934044; IEP PMID:6276362; 2 more
- glrR (DNA-binding transcriptional activator GlrR): acts upstream of or within, IDA PMID:15522865
- pgrR (DNA-binding transcriptional repressor PgrR): acts upstream of or within, IDA PMID:23301696
- lrhA (DNA-binding transcriptional dual regulator LrhA): acts upstream of or within, IDA PMID:12123461; IEP PMID:9882671; ISS PMID:7565112
- fhlA (DNA-binding transcriptional activator FhlA): acts upstream of or within, EXP PMID:8034727; IDA PMID:8034727
- zur (DNA-binding transcriptional repressor Zur): acts upstream of or within, IDA PMID:10816566
- ihfA (integration host factor subunit alpha): acts upstream of or within, IDA PMID:7629095; IMP PMID:7629095; IEP PMID:7862094; IDA PMID:8156991; 4 more
- aaeR (DNA-binding transcriptional activator AaeR): acts upstream of or within, EXP PMID:12011002; IMP PMID:15489430; RCA PMID:12011002
- rcsA (DNA-binding transcriptional activator RcsA): acts upstream of or within, IDA PMID:10702265; IDA PMID:12864862; IEP PMID:16000739; EXP PMID:1999391; 1 more
- lexA (DNA-binding transcriptional repressor LexA): acts upstream of or within, IMP PMID:160562; IDA PMID:7027255; IDA PMID:7027256
- uxuR (DNA-binding transcriptional repressor UxuR): acts upstream of or within, IEP PMID:3079718; IEP PMID:6406797; IEP PMID:776934
- mprA (DNA-binding transcriptional regulator MprA): acts upstream of or within, IDA PMID:10438794; IDA PMID:10991887
- hupB (DNA-binding protein HU-beta): acts upstream of or within, IEP PMID:10982882; IEP PMID:11254141; IEP PMID:11601842; IDA PMID:227733; 3 more | involved in, IEA
- dcuR (DNA-binding transcriptional activator DcuR): acts upstream of or within, IEP PMID:9765574
- paaX (DNA-binding transcriptional repressor PaaX): acts upstream of or within, EXP PMID:10766858; IDA PMID:10766858 | involved in, IEA; IBA
- rcdA (DNA binding transcriptional dual regulator RcdA): acts upstream of or within, IEP PMID:23233451
- gcvA (DNA-binding transcriptional dual regulator GcvA): acts upstream of or within, IDA PMID:7665470; IEP PMID:7665470; ISS PMID:8188587
- qseB (DNA-binding transcriptional activator QseB): acts upstream of or within, EXP PMID:11929534
- yeiE (DNA-binding transcriptional dual regulator YeiE): acts upstream of or within, IMP PMID:12400704
- yidZ (DNA-binding transcriptional dual regulator YidZ): acts upstream of or within, IMP PMID:15546870
- mlc (DNA-binding transcriptional repressor Mlc): acts upstream of or within, IDA PMID:9484893 | involved in, IBA
- gadX (DNA-binding transcriptional dual regulator GadX): acts upstream of or within, IDA PMID:11976288; IEP PMID:11976288; IEP PMID:12446650
- dhaR (DNA-binding transcriptional dual regulator DhaR): acts upstream of or within, IMP PMID:15616579
- rpoH (RNA polymerase sigma factor RpoH): acts upstream of or within, IDA PMID:1565647; IDA PMID:6380765; ISM PMID:3887408 | involved in, IDA PMID:6380765; IDA PMID:9362499; IEA
- gyrB (DNA gyrase subunit B): acts upstream of or within, IMP PMID:15535863
- ydeO (DNA-binding transcriptional dual regulator YdeO): acts upstream of or within, IMP PMID:12399493; IMP PMID:12694615; IDA PMID:15489450; IEP PMID:15489450
- yeiL (DNA-binding transcriptional activator YeiL): acts upstream of or within, IEP PMID:11101674; ISS PMID:11101674; ISS PMID:9278503
- lsrR (DNA-binding transcriptional repressor LsrR): acts upstream of or within, IEP PMID:15743955
- gadW (DNA-binding transcriptional dual regulator GadW): acts upstream of or within, IMP PMID:17660422
- ihfB (integration host factor subunit beta): acts upstream of or within, IDA PMID:7629095; IMP PMID:7629095; IEP PMID:7862094; IDA PMID:8156991; 4 more
- ulaR (DNA-binding transcriptional repressor UlaR): acts upstream of or within, IEP PMID:12374842
- pepA (aminopeptidase A/I): acts upstream of or within, IDA PMID:15049810; IMP PMID:2670557
- relB (antitoxin/DNA-binding transcriptional repressor RelB): acts upstream of or within, EXP PMID:9767574 | involved in, IBA
- gyrA (DNA gyrase subunit A): acts upstream of or within, IMP PMID:15535863; IDA PMID:347446
- galR (DNA-binding transcriptional dual regulator GalR): acts upstream of or within, IDA PMID:7934815
- puuR (DNA-binding transcriptional repressor PuuR): acts upstream of or within, IDA PMID:22522900 | involved in, IMP PMID:20639325
- cueR (DNA-binding transcriptional dual regulator CueR): acts upstream of or within, EXP PMID:11136469; IDA PMID:11136469; IEP PMID:11136469; IEP PMID:11167016
- dinJ (antitoxin/DNA-binding transcriptional repressor DinJ): involved in, IBA
- gcvR (transcriptional regulator GcvR): acts upstream of or within, IDA PMID:12101307 | involved in, IBA
- flhC (DNA-binding transcriptional dual regulator FlhC): acts upstream of or within, IDA PMID:7961507
- rcsB (DNA-binding transcriptional activator RcsB): acts upstream of or within, IDA PMID:10702265; IDA PMID:12864862; IEP PMID:16000739; EXP PMID:1999391; 1 more
- fis (DNA-binding transcriptional dual regulator Fis): involved in, IMP PMID:9362499
- rhaR (DNA-binding transcriptional activator RhaR): acts upstream of or within, IDA PMID:16166533
- abgR (putative LysR-type DNA-binding transcriptional regulator AbgR): acts upstream of or within, RCA PMID:9829935
- cecR (DNA-binding transcriptional dual regulator CecR): acts upstream of or within, ISS PMID:10734204; ISS PMID:15556475
- ascG (DNA-binding transcriptional repressor AscG): acts upstream of or within, IEP PMID:1630307

Genes annotated directly: involved in, IEA (11):
fecI fliA greA greB rpoA rpoB rpoD rpoE rpoS rpoZ zntR

Further genes annotated to more specific terms (8):
- hyfR (DNA-binding transcriptional activator HyfR)
- nusA
- nusB
- nusG
- rfaH
- rho
- rnk (nucleoside diphosphate kinase regulator)
- rpoN (RNA polymerase sigma factor RpoN)

GO term: DNA-templated transcription
The synthesis of an RNA transcript from a DNA template.
Identifier: GO:0006351
Synonyms: DNA-dependent transcription; transcription, DNA-dependent; transcription, DNA-templated
Parent terms: is a RNA biosynthetic process; part of gene expression
Child terms with annotated genes: DNA-templated transcription initiation (14); DNA-templated transcription termination (4); DNA-templated transcription elongation (6)
